# protein N-terminal-serine acetyltransferase activity

Organism: Schizosaccharomyces pombe
Source: Gene Ontology annotations
Aspect: molecular function
Evidence codes: IBA biological aspect of ancestor; IDA direct assay; IEA electronic annotation; ISS sequence or structural similarity

Catalysis of the reaction: acetyl-CoA + N-terminal L-seryl-[protein] = CoA + H+ + N-terminal Nalpha-acetyl-L-seryl-[protein].

Genes annotated directly (2):
- naa10 (NatA N-acetyltransferase complex catalytic subunit Naa10): enables, IDA PMID:23912279; IEA
- naa40 (histone N-acetyltransferase Naa40/NatD): enables, IEA; ISS; IBA

Identifier: GO:1990189
Synonyms: peptide-serine-alpha-N-acetyltransferase activity
Parent terms: is a protein-N-terminal amino-acid acetyltransferase activity
